DNA/RNA hybrid binding
Mus musculus, Gene Ontology annotations

Binding to a RNA/DNA hybrid.

Identifier: GO:0071667
Synonyms: RNA/DNA hybrid binding
Parent terms: is a nucleic acid binding
Aspect: molecular function
Evidence codes: IEA electronic annotation; IPI physical interaction; ISO sequence orthology; ISS sequence or structural similarity

Genes annotated directly (5):
- Polr1b (polymerase (RNA) I polypeptide B): enables, IEA; ISO
- Polr3b (polymerase (RNA) III (DNA directed) polypeptide B): enables, IEA; ISO
- Polr1a (polymerase (RNA) I polypeptide A): enables, IEA; ISO
- Polr3a (polymerase (RNA) III (DNA directed) polypeptide A): enables, ISO
- Prim2 (DNA primase, p58 subunit): enables, ISS; IEA; ISO

Complexes and other annotated entities (1):
- RNase H2 complex: enables, IPI PMID:19923215
